Compound: PD233172
Species: Homo sapiens
Database: Probes & Drugs

Targets (7):
- SMN1 (survival of motor neuron 1, telomeric): biochemical pActivity 5.15
- FTL (ferritin light chain): biochemical pActivity 4.7
- MAPT (microtubule associated protein tau): biochemical pActivity 5.35
- NPC1 (NPC intracellular cholesterol transporter 1): biochemical pActivity 5.95
- POLB (DNA polymerase beta): biochemical pActivity 6.3
- RAB9A (RAB9A, member RAS oncogene family): biochemical pActivity 5.5
- PHKA2 (phosphorylase kinase regulatory subunit alpha 2): biochemical pActivity 4.8
